Organism: Homo sapiens
Source: DisGeNET, all sources
Class: Finding

Score 0.1 to 0.3 (13):
- ATP1A3 (ATPase Na+/K+ transporting subunit alpha 3)
- TIMM8A (translocase of inner mitochondrial membrane 8A)
- TOR1A (torsin family 1 member A)
- PRNP (prion protein (Kanno blood group))
- PSEN1 (presenilin 1)
- ABCD4 (ATP binding cassette subfamily D member 4)
- CDK13 (cyclin dependent kinase 13)
- TUBB4A (tubulin beta 4A class IVa)
- TSPEAR-AS1 (TSPEAR antisense RNA 1)
- TSPEAR (thrombospondin type laminin G domain and EAR repeats)
- EPG5 (ectopic P-granules 5 autophagy tethering factor)
- PANK2 (pantothenate kinase 2)
- UNC80 (unc-80 subunit of NALCN channel complex)

Disease: Abnormal posture
UMLS: C0231471
